flap-structured DNA binding
Homo sapiens, Gene Ontology annotations

Binding to a flap structure in DNA. A DNA flap structure is one in which a single-stranded length of DNA or RNA protrudes from a double-stranded DNA molecule.

Identifier: GO:0070336
Parent terms: is a DNA binding
Child terms with annotated genes: 3'-flap-structured DNA binding (1)
Aspect: molecular function
Evidence codes: IBA biological aspect of ancestor; IDA direct assay

Genes annotated directly (1):
- FAN1 (FANCD2 and FANCI associated nuclease 1): enables, IDA PMID:25430771; IBA

Further genes annotated to more specific terms (1):
- WRN (WRN RecQ like helicase)
